Organism: Homo sapiens
Source: miEAA, miRWalk GO mature

microRNAs (60):
hsa-miR-324-5p, hsa-miR-99a-5p, hsa-miR-93-3p, hsa-miR-1-3p, hsa-miR-30a-5p, hsa-miR-25-3p, hsa-miR-30c-1-3p, hsa-miR-342-3p, hsa-miR-940, hsa-miR-15a-5p, hsa-miR-375-3p, hsa-miR-320a-3p, hsa-miR-146a-5p, hsa-miR-3200-3p, hsa-miR-744-5p, hsa-miR-877-3p, hsa-miR-99b-5p, hsa-miR-346, hsa-miR-378a-5p, hsa-miR-615-3p, hsa-miR-30e-5p, hsa-miR-330-5p, hsa-miR-196b-5p, hsa-miR-19a-3p, hsa-miR-331-3p,
hsa-miR-181b-5p, hsa-miR-769-5p, hsa-miR-96-5p, hsa-miR-197-3p, hsa-miR-149-5p, hsa-miR-155-5p, hsa-miR-181d-5p, hsa-miR-26b-5p, hsa-miR-935, hsa-miR-671-5p, hsa-miR-125b-5p, hsa-miR-30b-5p, hsa-miR-18a-3p, hsa-miR-296-3p, hsa-miR-20a-5p, hsa-miR-193b-3p, hsa-miR-32-5p, hsa-miR-124-3p, hsa-let-7b-5p, hsa-miR-454-3p, hsa-miR-484, hsa-miR-16-5p, hsa-miR-222-3p, hsa-miR-7-5p, hsa-let-7a-5p,
hsa-miR-24-3p, hsa-miR-130b-3p, hsa-miR-92a-3p, hsa-miR-92b-3p, hsa-miR-769-3p, hsa-miR-34a-5p, hsa-miR-455-5p, hsa-miR-186-5p, hsa-miR-423-3p, hsa-miR-328-3p

microRNA set: GO0008168 methyltransferase activity
